# POLR2L

Organism: Homo sapiens
Source: miEAA, NPInter mature

microRNAs (15):
- hsa-miR-1193
- hsa-miR-1226-3p
- hsa-miR-1243
- hsa-miR-140-3p
- hsa-miR-155-3p
- hsa-miR-218-1-3p
- hsa-miR-218-2-3p
- hsa-miR-3170
- hsa-miR-331-3p
- hsa-miR-378a-3p
- hsa-miR-432-3p
- hsa-miR-520a-3p
- hsa-miR-525-3p
- hsa-miR-744-3p
- hsa-miR-762
